# SSH1

Organism: Homo sapiens
Source: miEAA, miRTarBase mature

microRNAs (4):
- hsa-miR-218-5p
- hsa-miR-26b-5p
- hsa-miR-615-3p
- hsa-miR-877-3p
